Gene set: KDM4A-AS1
Species: Homo sapiens
Database: Enrichr library lncHUB lncRNA Co-Expression
Set type: genes whose expression correlates most with the named gene across public RNA-seq samples
Resource: https://amp.pharm.mssm.edu/lnchub/

Genes (100):
ARHGEF19, B4GALT2, BANP, CAD, CCDC71, CDC20, CDCA8, CEP131, CHERP, CHTF18, CLK2, CNOT3, COPS7B, DCAF15, DDOST, DDX49, DGCR8, DHX34, DNMT3A, DPH2, EHMT2, ELAVL1, ERI3, FOXK2, GMEB1,
GTF3C2, IGSF9, ILF3, IQCC, KDM1A, KDM4A, KIF2C, LPAR2, MAGOH, MED26, MEN1, MEX3A, MIS18A, MOGS, MRPL37, MUTYH, NACC1, NELFA, NFYC, NOC2L, NSUN4, NUP62, PARS2, PEX14, POLD1,
PPIH, PPM1G, PRMT1, PRR19, PTPRF, RAD54L, RBM14, RBM14-RBM4, RBM4, RCC1, RCC2, RNF220, RPS2, RUVBL1, SAP130, SMARCA4, SOX12, SPINDOC, SRRT, SRSF9, TARBP2, TEAD2, TEDC2, TGIF2, TIMCC,
TMEM39B, TMEM69, TOE1, TOP3B, TRAIP, TRIM28, TTC4, TUBB, U2AF2, UBE2O, USP39, WDR77, WRAP73, YBX1, YTHDF2, ZBTB12, ZBTB17, ZNF282, ZNF362, ZNF574, ZNF691, ZNF74, ZNF777, ZNF786, ZNF93
